GO term: cytoplasmic side of endosome membrane
Species: Mus musculus
Database: Gene Ontology annotations
Description: The leaflet of the endosome membrane that faces the cytoplasm, including any protein embedded in, attached to, or peripherally associated with it.
Identifier: GO:0010009
Synonyms: external leaflet of endosome membrane; external side of endosome membrane
Parent terms: is a cytoplasmic side of membrane; part of endosome membrane
Child terms with annotated genes: cytoplasmic side of early endosome membrane (4); cytoplasmic side of late endosome membrane (4)
Aspect: cellular component
Evidence codes: IEA electronic annotation; ISO sequence orthology; ISS sequence or structural similarity

Genes annotated directly (1):
- Micall1 (microtubule associated monooxygenase, calponin and LIM domain containing -like 1): located in, ISS; IEA; ISO

Further genes annotated to more specific terms (7):
- Cdip1 (cell death inducing Trp53 target 1)
- Snx5 (sorting nexin 5)
- Litafd (LITAF domain containing)
- Litaf (LPS-induced TN factor)
- Rab5a (RAB5A, member RAS oncogene family)
- Rab21 (RAB21, member RAS oncogene family)
- Stard3 (StAR related lipid transfer domain containing 3)
